Compound: PD181390
Species: Homo sapiens
Database: Probes & Drugs

Targets (5):
- CYP17A1 (cytochrome P450 family 17 subfamily A member 1): biochemical pActivity 6.73
- CYP11B1 (cytochrome P450 family 11 subfamily B member 1): biochemical pActivity 6.07; cellular pActivity 6.46
- CYP3A4 (cytochrome P450 family 3 subfamily A member 4): biochemical pActivity 6.05
- CYP19A1 (cytochrome P450 family 19 subfamily A member 1): biochemical pActivity 5.68
- CYP11B2 (cytochrome P450 family 11 subfamily B member 2): biochemical pActivity 6.68; cellular pActivity 6.96
